Organism: Homo sapiens
Source: Harmonizome dataset DISEASES Text-mining Gene-Disease Association Evidence Scores
Set type: disease
Association: gene-disease associations from automated text-mining of biomedical literature
Measurement: association by text-mining

Genes (40):
- NDUFB8 (NADH:ubiquinone oxidoreductase subunit B8)
- TAC1 (tachykinin precursor 1)
- HFM1 (helicase for meiosis 1)
- MED15 (mediator complex subunit 15)
- TADA3 (transcriptional adaptor 3)
- SNRPD1 (small nuclear ribonucleoprotein D1 polypeptide)
- PMF1 (polyamine modulated factor 1)
- NPS (neuropeptide S)
- IMPACT (impact RWD domain protein)
- GSAP (gamma-secretase activating protein)
- CALCA (calcitonin related polypeptide alpha)
- TMEM51 (transmembrane protein 51)
- TACR1 (tachykinin receptor 1)
- YIPF1 (Yip1 domain family member 1)
- NPY (neuropeptide Y)
- MRPL49 (mitochondrial ribosomal protein L49)
- ROM1 (retinal outer segment membrane protein 1)
- MED12 (mediator complex subunit 12)
- SIRPA (signal regulatory protein alpha)
- NOS3 (nitric oxide synthase 3)
- WIPF2 (WAS/WASL interacting protein family member 2)
- RELB (RELB proto-oncogene, NF-kB subunit)
- NOS1 (nitric oxide synthase 1)
- VASP (vasodilator stimulated phosphoprotein)
- EXT1 (exostosin glycosyltransferase 1)
- IARS1 (isoleucyl-tRNA synthetase 1)
- TRAF6 (TNF receptor associated factor 6)
- CCL20 (C-C motif chemokine ligand 20)
- TH (tyrosine hydroxylase)
- LRP5 (LDL receptor related protein 5)
- COL1A1 (collagen type I alpha 1 chain)
- REL (REL proto-oncogene, NF-kB subunit)
- CAMP (cathelicidin antimicrobial peptide)
- ACAN (aggrecan)
- MMD (monocyte to macrophage differentiation associated)
- PDGFB (platelet derived growth factor subunit B)
- CHAT (choline O-acetyltransferase)
- IL1A (interleukin 1 alpha)
- CCN2 (cellular communication network factor 2)
- VIP (vasoactive intestinal peptide)

Gene list: epicondylitis
A bone inflammation disease that results_in inflammation located_in epicondyle. (Human Disease Ontology, DOID_14087)
